hereditary neutrophilia
Xenopus tropicalis, Alliance of Genome Resources disease annotations

A leukocyte disease characterized by autosomal dominant inheritance of lifelong, persistent elevated neutrophil counts primarily consisting of segmented neutrophils that has material basis in heterozygous mutation in the colony stimulating factor 3 receptor (CSF3R) gene on chromosome 1p34.

Identifier: DOID:0090120
Parent terms: is a autosomal dominant disease; is a leukocyte disease
Evidence codes: IEA electronic annotation

Associated genes (1):
- csf3r (colony stimulating factor 3 receptor): implicated via orthology, IEA based on CSF3R (Hsa), Csf3r (Mmu)
